Organism: Homo sapiens
Source: ChEA3 tissue library, heart
Content: genes co-expressed with the factor in samples of this tissue

Co-expressed genes (300):
U2SURP, MBTD1, CEP290, GPRASP3, RLF, MIER3, ZMYM4, SMARCAD1, CCNT2, CNOT6, SF3B1, CEP57, ZNF84, NUDT21, ZFP62, TIA1, ZFP82, ZNF627, ZFP14, ZNF146, CCDC88A, HLTF, TPP2, N4BP2, THOC1,
ZSCAN12, ANGEL2, TOP2B, ZNF33A, PPWD1, USP1, TFAM, IREB2, WDR35, PMS1, FUBP1, MIB1, RBM26, GTF3C3, MAGI3, PIK3C3, LRPPRC, PRPF39, CNTRL, ZNF420, CNOT10, RALGPS2, ETNK1, MATR3, PTBP2,
ZNF510, KMT5B, TPR, ZNF418, ZNF286A, ZNF594, THAP12, CEP162, ZNF138, ZNF606, MIS18BP1, ATF7IP, EIF4B, ZNF551, ZNF197, ZNF678, PDS5B, ZRANB3, KCTD3, ZNF737, LRP6, TUT4, NUP160, ELMOD2, SMC6,
ZNF614, PANK3, TP53BP1, ARL5B, DHX40, ZFP1, CNTLN, HAUS6, SUCO, SMAD5, TARBP1, ZNF780A, KIAA1143, HECTD2, WDR19, LTN1, POLR2B, CPSF6, ZNF426, CCDC14, MPHOSPH9, ZNF254, MAPK8, HACE1, SPATA7,
ZNF776, SPIN1, DCLRE1A, ZNF45, AASDH, TCF12, RCBTB1, ZNF443, SIKE1, TOPBP1, ABRAXAS1, ZBTB33, KLHL23, ZNF354C, ZNF480, STAG1, RFX3, RBAK, FANCL, MSH2, MMP16, ZNF107, RMP64, HNRNPR, VPS54,
IFT88, TTC21B, ZNF285, ZNF644, WDR75, GABPB1, MIOS, NHLRC3, FAM76B, ZNF12, ZNF260, PAN3, NUP58, MTF2, WDR48, ANKRD26, OFD1, ICE2, CTNNB1, ZNF521, ZNF326, SPICE1, SPEF2, HEMK2, ZNF681,
SETDB1, SAXO6, ATF2, ZNF850, ZBTB34, RP11-382A20.3, CCNC, NSD3, FIGNL1, DEK, ZNF250, GPBP1, SUPT20H, ETAA1, GEMIN5, ZNF184, THUMPD1, GXYLT1, PURG, CD2AP, ZNF14, DHX57, ZNF28, ZNF300, RBBP4,
GLMN, ZNF700, INTS2, NDC1, LARS1, XPO1, QSER1, RANBP2, ESCO1, SELENOI, IPO9, EIF3L, USP6NL, ZNF43, AGPS, TMPO, MSH3, EXOC2, CRNKL1, RIMKLB, ZNF836, NCBP1, TRAPPC8, ZNF214, E2F5,
ZNF451, UBXN7, SNX4, CASD1, ATAD2B, DHX9, RSBN1, DENND4C, SMAD2, ICE1, UBTD2, CMTR2, EIF3E, BCLAF1, CCDC138, SUZ12, RBBP8, CSRNP3, ABI2, FZD3, PIBF1, B4GALT6, APAF1, DMTF1, ZBTB10,
SMC3, KIAA1586, CBLL1, ZNF431, XRCC5, JMJD1C, ZNF180, TNKS, ZIK1, DZIP3, PRR14L, ASXL3, PPP4R3A, PKN2, ZNF501, GPATCH2, ZFYVE16, SLF1, CKAP5, S100PBP, GEN1, RNGTT, LRRC40, MAP3K4, CEP192,
ZMYM1, ZNF226, ZSCAN29, MSH6, RNF138, FAM111B, TBC1D31, ZNF518B, MCM9, CHD8, ZBTB1, REST, ZFP37, ARID2, CEP44, ZNF616, ZNF135, POLD3, ANP32E, PTPRK, DDX6, RBM12, FOCAD, DMXL2, ADGRL2,
MRPL42, CEP70, ELP3, CEP43, RAD54B, KLF12, METTL9, HS2ST1, IFT74, ZNF268, RAPGEF6, CHD6, LGR4, MLH3, PRP4K, ERCC6L2, SASS6, MRE11, KIF20B, TTC12, LCORL, UBR5, ZBTB5, GMPS, POLE2

Transcription factor: ZNF33B (zinc finger protein 33B)
